# negative regulation of single-species biofilm formation

Organism: Candida tropicalis MYA-3404
Source: Gene Ontology annotations
Aspect: biological process
Evidence codes: IEA electronic annotation

Any process that stops, prevents or reduces the frequency, rate or extent of single-species biofilm formation.

Genes annotated directly (2):
- RME1 (Rme1p): acts upstream of or within, IEA
- ZCF32 (Zcf32p): acts upstream of or within, IEA

Identifier: GO:1900191
Synonyms: down regulation of single-species biofilm formation; down-regulation of single-species biofilm formation; downregulation of single-species biofilm formation
Parent terms: is a negative regulation of cellular process; is a regulation of single-species biofilm formation
Regulates: negatively regulates single-species biofilm formation
